Organism: Homo sapiens
Source: miEAA, MNDR precursor

microRNAs (1):
hsa-mir-21

microRNA set: Idiopathic pulmonary arterial hypertension
